cellular response to actinomycin D (GO:0072717)
Mus musculus, miEAA, GO Annotations indirect mature

microRNAs (16):
- mmu-miR-138-5p
- mmu-miR-3087-3p
- mmu-miR-30a-5p
- mmu-miR-30c-5p
- mmu-miR-3470b
- mmu-miR-466d-5p
- mmu-miR-466h-5p
- mmu-miR-466i-5p
- mmu-miR-466j
- mmu-miR-466k
- mmu-miR-466l-5p
- mmu-miR-466m-5p
- mmu-miR-466n-5p
- mmu-miR-484
- mmu-miR-5123
- mmu-miR-669m-5p
